# immunodeficiency 40

Organism: Homo sapiens
Source: Rat Genome Database disease ontology annotations
Evidence codes: IAGP association of genotype and phenotype

A combined T cell and B cell immunodeficiency characterized by reduced T-cell number and function, with variable defects in B-cell and NK-cell function resulting in onset in early childhood of invasive bacterial and viral infections that has material basis in homozygous or compound heterozygous mutation in the DOCK2 gene on chromosome 5q35.1.

Genes annotated directly (1):
- DOCK2 (dedicator of cytokinesis 2): IAGP from ClinVar; IAGP from OMIM; IAGP from ClinVar PMID:16199547; 5 more

Identifier: DOID:0111951
Synonyms: DOCK2 deficiency; IMD40
Parent terms: is a autosomal recessive disease; is a combined T cell and B cell immunodeficiency
